Organism: Homo sapiens
Source: ChEA3 tissue library, breast
Content: genes co-expressed with the factor in samples of this tissue

Co-expressed genes (300):
RP11-63K6.5, IGLV3-4, RP11-267C16.2, RP3-495O10.1, SS18L2P2, WT1, AC007115.3, OPN5, PHB2P1, RP11-135M8__A.1, MMD2, RP4-735N21.1, RP11-398A8.1, RP11-529A4.9, VN2R9P, OR5AQ1P, RP11-448G4.2, RP11-863N1.4, SUMO2P4, PPATP2, AC004840.8, RP11-166J5.1, RP11-62L10.1, PANK2, RP4-738P15.4,
ZNF646P1, GU182353.1, RP11-15D14.1, LL22NC03-30E12.10, AC006427.2, RP11-313I2.7, EIF4EBP2P1, ROBO2P1, XXBAC-BCX105G6.11, RP11-371E8.2, KB-1410C5.1, AC073387.2, RP11-333E13.4, KBTBD13, RBBP4P3, TMA16P2, MYT1, CTB-60E11.11, C1QTNF4, RP11-69I13.1, RP11-529P9.1, CTB-23I7.1, AC093063.2, TMEM151A, AC006994.3,
RP11-1365D11.1, OR7E43P, CEACAM18, OR5BR1P, FAM170B, KRT18P12, RP11-68L18.2, DNM1P38, CTSL3P, RRM2P4, CXCL1P1, MOB2, HSD3BP3, RPL23AP44, LL22NC03-30E12.11, RP11-49P4.7, RP11-317F20.2, PLA2G4E, ATP5MFP3, HMGB3P17, CYCSP12, GS1-115M3.4, RP11-322L17.1, HSPD1P8, RP11-485C11.1,
MTHFD2P3, RP11-358N4.6, TMCO2, GRIFIN, UBTFL10, SIRT2, MTND5P4, KRT8P21, RP11-454K7.2, RP11-305A4.5, AP000859.4, RPL17P49, EIF4EBP2P2, OR3A5P, XXBAC-BPG637J10.3, CT45A2, NUP58P1, IL36RN, GRXCR2, LLNLF-18A12.1, RP11-63E16.1, NOS1AP, MAST3, RP11-831F12.3, UMODL1,
NKX2-1, RP11-759A9.2, RP11-210L7.1, RASA4CP, OR13C1P, RPL35AP22, OR3A4P, RSPH6A, RBISP1, ELF4, RP11-451F20.1, ATE1OSP, RP11-708L7.7, RP11-588D3.1, RETNLB, TAS2R63P, SLC22A6, RP11-397J20.1, RP1-95L4.2, DRAXINP1, VWCE, CRPP1, BMP8A, RP11-279O22.1, CTD-2375G15.1,
OR11H12, RPL7P41, AKAP4, RP11-432M8.11, RPL18AP2, SPMIP2, PPP1R26P2, RP1-169P22.2, ERICH6B, RP11-323C15.1, RP11-14I17.1, GNRH2, RP11-666A1.4, RP1-276J11.2, RPL5P5, RP11-475I24.7, COMMD4, NXNP1, SLC22A16, RP11-44K6.5, OSCP1, CCL27, CTD-3020H12.3, MTCO2P25, PRAMEF20,
PIGCP2, RP11-294C11.9, HSPD1P1, VN1R33P, KCNB1, ST13P20, ATP6V0CP2, ZNF519P1, CBLL2, OR4Q1P, NRIP2, IL38, RP11-690C23.4, TBC1D28, HDAC1P1, WRAP73, GLB1L3, RP11-1109M24.7, WBP1LP1, FNTAP2, HCG4, TAS2R15P, SLC6A6P1, RP5-1106E3.1, RP11-359P18.6,
RP3-497J21.1, FTH1P24, HNRNPA1P18, RP11-169K17.2, RP11-310K10.1, PRAMEF33, PKD2L1, PSD, AC138472.4, RPL23AP2, RBPJL, NPSR1, TMEM61, RPSAP39, OR11J2P, CTD-2014B16.1, MTND5P7, RP11-351E7.2, FXYD4, NF1P11, SNRPGP20, FAM180B, RP11-366M4.8, RPSAP68, KCNK9,
RP11-432M24.4, PRR34, HMGB1P28, IGHVIII-5-2, DNAH10OS, NLRP8, OR8F1P, OR4N3P, CLN8, ETDB, LAG3, RP11-151G12.2, RP1-253B10.2, ZP1, BSNDP1, SLC35F1, RP11-706O15.8, AKR1C8, RP11-63A23.2, RP11-131M6.1, RP11-609L3.2, FBXO24, ZNF859P, RP11-359P18.7, SIPA1,
RP11-220H4.2, OTOP2, SPATA31D5P, RP11-74K11.1, RP11-448N11.2, CYP4F44P, RBM28, DNAJC19P4, ZGRF1, SLC39A12, KRT73, RP11-778D9.9, RP11-65B23.5, CCDC172, RP11-395E19.4, CALCP, NDUFB5P1, ITFG2, TMIGD3, BMP6P1, RP11-350E12.4, LETMD1, RP1-191J18.65, B3GAT1, ZNF431,
XXYAC-YM21GA2.1, RP11-403P14.1, MTATP6P30, RP11-386G11.11, VWA5B1, ST13P19, MTCYBP5, RP11-290I21.2, COX18, SLAMF6, EDDM3DP, RP11-1023L17.2, AC008132.14, FAM197Y2, AC010492.5, PRSS48, SV2A, FAM197Y6, RP11-54J7.2, NUTF2P5, CT45A8, MTND2P13, HYCC2, KRT18P17, TEKTL1,
PGAM1P6, LINS1, RP11-344N17.9, GGT4P, RPL23AP85, RP11-89K18.1, OR13C4, HSP90AB3P, BSNDP2, WDR86, NRG4, CCDC152, CTD-2119L1.1, RP11-804M7.1, RP11-603B24.1, KRT36, AMBN, OR4F7P, RP1-138B7.4, SLC2A11, RP11-496I2.7, FAM156A, ZNF877P, HMGN1P17, GUSBP12

Transcription factor: SOHLH1 (spermatogenesis and oogenesis specific basic helix-loop-helix 1)
